Disease: nuclear type mitochondrial complex I deficiency 24
Species: Danio rerio
Database: Alliance of Genome Resources disease annotations
Description: A nuclear type mitochondrial complex I deficiency that has material basis in homozygous or compound heterozygous mutation in the NDUFB9 gene on chromosome 8q24.13.
Identifier: DOID:0112079
Synonyms: MC1DN24; NDUFB9-RELATED CONDITION
Parent terms: is a autosomal recessive disease; is a nuclear type mitochondrial complex I deficiency
Evidence codes: IEA electronic annotation

Associated genes (1):
- ndufb9 (NADH:ubiquinone oxidoreductase subunit B9): implicated via orthology, IEA based on NDUFB9 (Hsa)
